Relations of Homo sapiens TOP1P1 in curated interaction databases, through Pathway Commons

TOP1P1 interacts with VIRMA (BioGRID) [PMID 29507755].